Organism: Mus musculus
Source: MSigDB 2026.2.Mm, GO molecular function

Members (24):
- Ank (progressive ankylosis)
- Slc17a1 (solute carrier family 17 (sodium phosphate), member 1)
- Slc17a2 (solute carrier family 17 (sodium phosphate), member 2)
- Slc17a3 (solute carrier family 17 (sodium phosphate), member 3)
- Slc17a4 (solute carrier family 17 (sodium phosphate), member 4)
- Slc17a6 (solute carrier family 17 (sodium-dependent inorganic phosphate cotransporter), member 6)
- Slc17a7 (solute carrier family 17 (sodium-dependent inorganic phosphate cotransporter), member 7)
- Slc17a8 (solute carrier family 17 (sodium-dependent inorganic phosphate cotransporter), member 8)
- Slc20a1 (solute carrier family 20, member 1)
- Slc20a2 (solute carrier family 20, member 2)
- Slc25a10 (solute carrier family 25 (mitochondrial carrier, dicarboxylate transporter), member 10)
- Slc25a23 (solute carrier family 25 (mitochondrial carrier; phosphate carrier), member 23)
- Slc25a24 (solute carrier family 25 (mitochondrial carrier, phosphate carrier), member 24)
- Slc25a25 (solute carrier family 25 (mitochondrial carrier, phosphate carrier), member 25)
- Slc25a3 (solute carrier family 25 (mitochondrial carrier, phosphate carrier), member 3)
- Slc25a41 (solute carrier family 25, member 41)
- Slc34a1 (solute carrier family 34 (sodium phosphate), member 1)
- Slc34a2 (solute carrier family 34 (sodium phosphate), member 2)
- Slc34a3 (solute carrier family 34 (sodium phosphate), member 3)
- Slc37a1 (solute carrier family 37 (glycerol-3-phosphate transporter), member 1)
- Slc37a2 (solute carrier family 37 (glycerol-3-phosphate transporter), member 2)
- Slc37a4 (solute carrier family 37 (glucose-6-phosphate transporter), member 4)
- Ucp2 (uncoupling protein 2 (mitochondrial, proton carrier))
- Xpr1 (xenotropic and polytropic retrovirus receptor 1)

Set: GOMF_PHOSPHATE_TRANSMEMBRANE_TRANSPORTER_ACTIVITY
phosphate transmembrane transporter activity
Exact source: GO:0005315
